erf
Homo sapiens, Harmonizome dataset GeneRIF Biological Term Annotations

Ets2 repressor factor. Members of the ETS family of transcription factors, such as ERF, regulate cell proliferation and differentiation. They share a highly conserved DNA-binding domain, the ETS domain, that recognizes the sequence GGAA/T (de Castro et al., 1997 [PubMed 9192842]). For further information on ETS transcription factors, see ETS1 (MIM 164720).[supplied by OMIM, Mar 2008] (NCBI Entrez Gene Database, 2077)

Set type: biological term
Association: gene-biological term associations from literature-supported statements describing functions of genes
Measurement: association by literature curation

Genes (8):
ABL1, CDK1, EGFR, EGR1, ERF, ETV3, HRAS, MYC
